Organism: Mus musculus
Source: Gene Ontology annotations
Aspect: molecular function
Evidence codes: IEA electronic annotation; ISO sequence orthology; ISS sequence or structural similarity

Genes annotated directly (1):
- Slc25a45 (solute carrier family 25, member 45): enables, ISS; IEA; ISO

GO term: dimethylarginine transmembrane transporter activity
Enables the transfer of dimethylarginine from one side of a membrane to the other.
Identifier: GO:7770027
Parent terms: is a transmembrane transporter activity
